Organism: Mus musculus
Source: miEAA, GO Annotations indirect mature

microRNAs (6):
- mmu-miR-33-5p
- mmu-miR-301b-3p
- mmu-miR-17-5p
- mmu-miR-450b-5p
- mmu-miR-129-5p
- mmu-miR-30e-5p

microRNA set: IRE1-TRAF2-ASK1 complex (GO:1990604)
